Organism: Homo sapiens
Source: Enrichr library Rummagene kinases
Set type: gene sets mined from supplementary tables of open-access papers
Resource: https://rummagene.com/

Genes (439):
ABLIM3 ACSL3 ACSL5 ACSM3 ADAMTS15 ADAMTSL2 ADIPOR2 AFAP1 AFAP1L1 AFF1 AGAP3 AGO2 AHDC1 AKT3 ALG13 ANKRD11 ANKS1A AOX1 ARAP3 ARHGAP26 ARHGEF7 ARRDC2 ART1 ATAD2 ATP10A
ATP10D ATP11B ATP7B ATP9A ATXN3 AVIL B4GALT1 BACH2 BAIAP2 BCKDHB BCL2 BCL2L11 BCORL1 BCR BICC1 BICDL1 BPTF C2CD2 CACNB4 CAMKK1 CARMIL1 CASP9 CBFA2T3 CCDC146 CCDC92
CCM2L CCND3 CCNH CDC42BPB CDC42EP4 CDC42EP5 CDC42SE1 CDH23 CDK14 CEMIP CEP120 CERK CHST15 CHST3 CIT CKB CLDN1 CLEC1A CLMN CMKLR1 CNOT12 CNTRL COBL COL25A1 CORO2B
CPAP CRACDL CREB5 CREM CSAD CSNK1E CSRNP1 CTDSPL CTIF CTSH CYRIA DCUN1D2 DDX27 DENND2A DENND2C DENND3 DIP2C DLG5 DLGAP4 DOC2A DOC2B DOCK5 DOCK6 DOCK9 DSCAML1
DUSP2 EBF4 EEPD1 EGFR EHBP1 ELL2 ELMO1 ELN ELOVL7 EPAS1 EPB41L2 EPB41L3 EPB41L5 EPGN EPHB4 ERGIC1 ERI2 ERN1 ESYT2 EXOC3L2 EZR FAM120A FAM20C FAM78A FARP1
FBRSL1 FGD5 FGF14 FGFR1 FKBP5 FMNL1 FMNL2 FMNL3 FNDC3B FOSB FZD4 GABBR1 GABRB2 GALNT18 GALNT7 GDF7 GFOD1 GLI3 GMNN GNAI2 GNB5 GPCPD1 GPHRA GPHRB GRAMD2B
GRAMD4 GRB10 GSE1 HAS1 HBA1 HBA2 HBB HBD HCLS1 HEG1 HELB HIC2 HIVEP2 HMCES HMGCS1 HPCAL1 HS6ST1 ICA1L ID4 IFFO2 IFT54 IGSF9B INSR INTS3 IQCN
IQSEC1 IRAK3 ITGA5 ITGA9 ITPK1 JARID2 JDP2 JMY JUP KALRN KANSL1 KATNAL1 KCNN3 KCNT2 KCTD1 KCTD8 KIAA0825 KLF12 KLF7 KLF9 KRT19 KSR1 LAMB1 LARGE1 LAYN
LDLR LDLRAD4 LENG8 LIFR LMBR1 LMTK2 LNX1 LOXL1 LPL LRP2 LRP5 LRRC1 LRRN2 LSS LYST MAN1C1 MAP4 MAP4K2 MARK4 MB MBOAT2 MCF2L MEF2D MGLL MICAL2
MLLT1 MLLT3 MMP28 MN1 MTF1 MTMR14 MYL2 MYO5C NASP NAV2 NCALD NCK2 NCKIPSD NCOR2 NDE1 NET1 NHSL1 NHSL3 NINJ2 NOS1AP NOTCH4 NOVA2 NPPA NRG1 NTNG1
NUMBL NUP160 OTUD7A PABIR3 PACSIN2 PAPPA PARD3B PARP8 PARVB PCDH19 PCNX2 PDE4B PDE8A PDE9A PDGFC PDXK PDZD2 PELI2 PER1 PFKFB3 PHC2 PHF10 PIGZ PINK1 PIP4K2A
PIP5K1C PKD1 PKD2 PKIG PLEKHG1 PLEKHG2 POLR3C PPP1CB PPP1R16B PPP2R2D PRDM11 PRDM6 PRELID2 PRG4 PRKAB1 PRKAR2A PRKCE PRKX PRKY PRSS23 PSD3 PTPN18 PTPRM PTPRQ PTPRZ1
PWWP3B PXN RAB11FIP3 RADIL RAI1 RASIP1 RASL10A RASSF2 REPS2 RIN3 RNF115 ROR2 RORA RPS6KA2 RPS6KA5 RREB1 RYBP SAP30L SASH1 SCARB1 SEPTIN9 SERP2 SFMBT2 SH2D3C SH3BGRL2
SH3PXD2A SH3RF1 SH3RF3 SIN3B SIRT5 SKI SKIL SLC16A2 SLC22A23 SLC25A27 SLC25A28 SLC25A33 SLC39A8 SLC4A7 SLC66A2 SLC75A1 SLC7A2 SLCO2A1 SLCO3A1 SLFN11 SLFN13 SLIT3 SMAD3 SMAP2 SMARCA2
SMCHD1 SNED1 SNRK SNX24 SOS2 SPAG9 SPRED2 SPSB1 SREBF2 SRGAP2 SSBP3 SSC5D ST3GAL1 ST3GAL4 STARD3 STK24 STK39 STX2 SUSD6 SVEP1 TACC1 TAF13 TAMALIN TBC1D10A TBC1D16
TBC1D19 TBCD TBL1X TBL1Y TCF7L1 TEX2 TFDP1 TFDP3 TFEB TIPARP TLE1 TLN2 TMC7 TMCC3 TMEM132C TMEM233 TMEM63A TMPO TNFAIP8 TNFRSF21 TNS1 TOM1L2 TPO TPTEP2-CSNK1E TRAF5
TRIM62 TSC22D3 TSHZ3 TSPAN9 TTC7A TTYH2 UBN2 UBTD2 UNC13B UNC5B USP13 USP36 USP6NL VAV2 WASF2 WDR47 WNK1 WNT9A WWC1 XAF1 YBX3 YPEL1 YWHAZ ZBTB46 ZBTB8A
ZDHHC13 ZDHHC14 ZDHHC9 ZFHX3 ZFYVE28 ZMAT1 ZNF189 ZNF251 ZNF274 ZNF471 ZNF516 ZNF704 ZNF750 ZNF827

Gene list: PMC9528698-NIHMS1835045-supplement-Supp Table 30.xlsx-TTN control-Gene TTN
Study: PMC9528698
